Compound: NKY80
Species: Homo sapiens
Database: Probes & Drugs

Targets (7):
- TGR: biochemical pActivity 4.3
- TDP1 (tyrosyl-DNA phosphodiesterase 1): biochemical pActivity 4.7
- ADCY6 (adenylate cyclase 6): inhibitor; biochemical pActivity 4.8
- ADCY5 (adenylate cyclase 5): inhibitor; biochemical pActivity 5.15
- FFP: biochemical pActivity 4.75
- MAPT (microtubule associated protein tau): biochemical pActivity 4.4
- ALDH1A1 (aldehyde dehydrogenase 1 family member A1): biochemical pActivity 4.4
